Organism: Drosophila melanogaster
Source: FlyEnrichr library GO Biological Process GeneRIF Predicted zscore
Set type: genes predicted for the term from their co-expression with genes already linked to it

Genes (18):
- ball (ballchen)
- BubR1 (Bub1-related kinase)
- cmet (CENP-meta)
- emb (embargoed)
- Ge-1 (Ge-1)
- Iswi (Imitation SWI)
- Klp61F (Kinesin-like protein at 61F)
- ncd (non-claret disjunctional)
- Nup154 (Nucleoporin 154kD)
- Nup214 (Nucleoporin 214kD)
- pav (pavarotti)
- pds5 (precocious dissociation of sisters 5)
- scny (scrawny)
- scra (scraps)
- Spc105R (Spc105-related)
- sti (sticky)
- Sym (Symplekin)
- Vang (Van Gogh)

Gene set: male meiosis cytokinesis (GO:0007112)
